# lipid droplet organization

Organism: Candida parapsilosis CDC317
Source: Gene Ontology annotations
Aspect: biological process
Evidence codes: IMP mutant phenotype

A process that is carried out at the cellular level which results in the assembly, arrangement of constituent parts, or disassembly of a lipid particle.

Genes annotated directly (1):
- OLE1 (stearoyl-CoA 9-desaturase): acts upstream of or within, IMP PMID:21897120

Further genes annotated to more specific terms (2):
ARE2, LRO1

Identifier: GO:0034389
Synonyms: adiposome organization; lipid body organization; lipid particle organisation; lipid particle organization
Parent terms: is a organelle organization
Child terms with annotated genes: lipid droplet formation (2)
